Organism: Homo sapiens
Source: TFLink, small- and large-scale evidence

Targets (237):
PLA2G4C, ITIH3, TLX1, LUZP1, VPS39, SPATS2L, TTLL13, TNFRSF12A, USB1, MAP4K5, C6orf141, COX16, CEP170, CLDN23, PTPN2, SLC49A4, C1orf87, ILDR1, ACER3, TGFB1, COPS3, TAMM41, NEUROD2, BMS1, SNAP25,
GLG1, CDK4, KAT8, LRP1B, CNOT4, DRC2, ZNF675, FKBP1A, RFTN1, TMEM98, PPP1R42, NCOR2, MTO1, GIN1, CWC25, ZNF609, DAZAP2, B3GALNT2, ANKDD1A, PIGL, HSPBAP1, SHOC1, EXOSC2, ATP9B, ARHGAP11B,
DUS2, NFYC, STX4, SMARCD2, COQ10A, YEATS2, LARS1, ZNF461, MLEC, CD2AP, CCNB3, SMG8, PLA2G15, PFAS, PMM1, NPAT, HMGB1, ST7L, BORCS6, GTPBP3, CLIP1, ACKR2, AURKB, WNT8A, CENPV,
ADA, SH3RF2, AURKAIP1, SKAP1, WDR62, TMEM79, SLC25A16, LIPA, OR7A17, HAPLN2, ZNF580, CDC37, TOP3B, USPL1, TLE3, KDSR, THADA, DDX46, QSER1, PTPRM, SLFN12, TNFRSF10B, ARMH3, IGSF21, CARS1,
MCTS1, ZNF391, PTK2B, ABR, MTFMT, RB1CC1, DNAI4, ANGPTL6, CEACAM21, SAMD13, ANKRD54, TRIM55, DHTKD1, UTP4, RNF220, GDPD5, DPP9, ACACA, ZBTB45, ZNF581, IFI6, LYN, FCHO2, IL16, SNRPB,
CD160, CHEK2, DRC4, NOL6, RFC1, DACH1, ANGEL1, CTNNA2, TTC1, SPEG, FRMD7, SMG5, CASD1, UTP3, TNRC18, MDM2, NPLOC4, NLE1, LPGAT1, DMAP1, LTK, RPL27, WDR11, SPMIP10, GTF2I,
AGMAT, GXYLT2, HEBP2, GC, SLC9A1, SYCE2, ZNF566, ALDOA, SLC6A1, CCT6B, GDI2, GPATCH8, SLC31A2, SNAI2, MBTPS2, SEC22B, RPL37, ZNF557, NME2, CCDC40, GALNTL5, GADD45B, SCN3B, FMN2, TRPV1,
CFAP298, DAGLB, FES, E2F7, CBFA2T2, SORBS2, MB, ZNF568, ESPN, CREB3L4, AP1S3, UMOD, EIF3F, CHLSN, JHY, NME1, VPS13B, RPL36, HMGA2, TRIM15, KCTD5, CXXC1, TULP2, RORA, MIX23,
SLC22A11, INTS12, CFAP298-TCP10L, RND1, VOPP1, ZNF829, TRPM6, PAFAH2, MED21, TARS2, ALG10B, CFAP299, ARPC1A, SH2B3, INTS5, AKAP9, COL25A1, NAPSA, MLST8, SLC33A1, TM9SF4, GBA1, SDC4, PJA2, SSX7,
FAM149B1, GSTCD, ANO8, SETD5, MTF2, GIT2, SSBP1, ELAC2, MX1, PPIP5K2, ECD, TRMT44

Transcription factor: ZNF34 (zinc finger protein 34)
